Phenotype: Recurrent loss of toenails and fingernails
Species: Homo sapiens
Database: Human Phenotype Ontology gene annotations
Description: Repeated loss, or shedding, of the nails of the fingers and toes.
Identifier: HP:0008390
Synonyms: Recurrent shedding of toenails and fingernails
Parent terms: is a Onycholysis

Genes with this phenotype in their diseases (2):
- COL7A1 (collagen type VII alpha 1 chain): Autosomal dominant generalized dystrophic epidermolysis bullosa (ORPHA:231568, occasional); Localized dystrophic epidermolysis bullosa, acral form (ORPHA:158673, occasional)
- LAMA3 (laminin subunit alpha 3): laryngo-onycho-cutaneous syndrome (OMIM:245660)
